Cell type: B cells, Thymus
Species: Homo sapiens
Database: singleCellBase
Subtypes: B memory; B naive; B plasma; B pro_pre
Papers: A cell atlas of Human thymic development defines T cell repertoire formation
Tissue: Thymus

Markers, PMID 32079746 (20):
- ADAM28 (ADAM metallopeptidase domain 28)
- BANK1 (B cell scaffold protein with ankyrin repeats 1)
- BCL2A1 (BCL2 related protein A1)
- BLK (BLK proto-oncogene, Src family tyrosine kinase)
- CAPG (capping actin protein, gelsolin like)
- COCH (cochlin)
- CRIP1 (cysteine rich protein 1)
- GPR183 (G protein-coupled receptor 183)
- HLA-DPA1 (major histocompatibility complex, class II, DP alpha 1)
- HLA-DPB1 (major histocompatibility complex, class II, DP beta 1)
- HLA-DQA1 (major histocompatibility complex, class II, DQ alpha 1)
- HLA-DRA (major histocompatibility complex, class II, DR alpha)
- HLA-DRB1 (major histocompatibility complex, class II, DR beta 1)
- IGHA1 (immunoglobulin heavy constant alpha 1)
- LY86 (lymphocyte antigen 86)
- MS4A1 (membrane spanning 4-domains A1)
- PLP2 (proteolipid protein 2)
- SCIMP (SLP adaptor and CSK interacting membrane protein)
- SMIM14 (small integral membrane protein 14)
- TNFRSF13B (TNF receptor superfamily member 13B)

Markers, PMID 32079746 (20):
- HLA-DRB1 (major histocompatibility complex, class II, DR beta 1)
- IGHM (immunoglobulin heavy constant mu)
- CCR7 (C-C motif chemokine receptor 7)
- HLA-DRB5 (major histocompatibility complex, class II, DR beta 5)
- HLA-DQA1 (major histocompatibility complex, class II, DQ alpha 1)
- BANK1 (B cell scaffold protein with ankyrin repeats 1)
- LY9 (lymphocyte antigen 9)
- CD79A (CD79a molecule)
- HLA-DQB1 (major histocompatibility complex, class II, DQ beta 1)
- IGHD (immunoglobulin heavy constant delta)
- HLA-DRA (major histocompatibility complex, class II, DR alpha)
- LINC00926 (long independently transcribed non-coding RNA 926)
- FCER2 (Fc epsilon receptor II)
- RHOH (ras homolog family member H)
- CD22 (CD22 molecule)
- TCL1A (TCL1 family AKT coactivator A)
- HLA-DQA2 (major histocompatibility complex, class II, DQ alpha 2)
- HLA-DPA1 (major histocompatibility complex, class II, DP alpha 1)
- MS4A1 (membrane spanning 4-domains A1)
- BIRC3 (baculoviral IAP repeat containing 3)

Markers, PMID 32079746 (20):
IGHG2, IGHG4, IGHG1, MZB1, DERL3, FKBP11, CD79A, SSR4, IGLC2, JCHAIN, IGLC3, IGLL5, SEC11C, ISG20, IGKC, IGHA1, HERPUD1, IGHG3, PRDX4, XBP1

Markers, PMID 32079746 (20):
- CD72 (CD72 molecule)
- IGLL1 (immunoglobulin lambda like polypeptide 1)
- CD74 (CD74 molecule)
- VPREB3 (V-set pre-B cell surrogate light chain 3)
- CD9 (CD9 molecule)
- TKT (transketolase)
- VPREB1 (V-set pre-B cell surrogate light chain 1)
- GNG7 (G protein subunit gamma 7)
- TMEM243 (transmembrane protein 243)
- RCSD1 (RCSD domain containing 1)
- CD38 (CD38 molecule)
- AKAP12 (A-kinase anchoring protein 12)
- CD79A (CD79a molecule)
- HLA-DRA (major histocompatibility complex, class II, DR alpha)
- CD79B (CD79b molecule)
- IGHM (immunoglobulin heavy constant mu)
- CD24 (CD24 molecule)
- LAPTM5 (lysosomal protein transmembrane 5)
- SSBP2 (single stranded DNA binding protein 2)
- PCDH9 (protocadherin 9)
